Muscle cells, Skeletal Muscle
Mus musculus, singleCellBase

Subtypes: Smooth muscle cells
Papers: Caloric Restriction Reprograms the Single-Cell Transcriptional Landscape of Rattus Norvegicus Aging
Tissue: Skeletal Muscle

Markers, PMID 32109414 (1):
- Myh11 (myosin, heavy polypeptide 11, smooth muscle)
